# paralytic

Organism: Drosophila melanogaster
Source: FlyBase phenotype annotations (phenotypic class, or the anatomical structure affected)
Aspect: phenotypic class

Phenotype that is a disposition to paralysis under conditions that do not cause paralysis in a wild-type animal. Paralysis is defined as an inability to exhibit `multicellular organismal movement` (GO:0050879)

Genes whose perturbation gives this phenotype (89):
- Rab5 (Rab5): Rab5<2> PMID:12743108
- Neurodegeneration-7 (Neurodegeneration 7): Neurodegeneration-7<ND8> (dominant) PMID:12136022; Neurodegeneration-7<ND7> (dominant) PMID:12136022
- Neurodegeneration-15 (Neurodegeneration 15): Neurodegeneration-15<ND15> (dominant) PMID:12136022
- comt (comatose): comt<e1> (recessive) PMID:10790395; comt<X91> (heat sensitive) PMID:11593041; comt<6> (heat sensitive) PMID:11312288; 26 more
- nwk (nervous wreck): nwk<1> (heat sensitive) PMID:14980202; nwk<2> (heat sensitive) PMID:15260956
- tipE (temperature-induced paralytic E): tipE<unspecified> (recessive, heat sensitive) PMID:8613752; tipE<1> (heat sensitive) PMID:7789768; tipE<unspecified> (heat sensitive) PMID:2231176
- unc-13 (unc-13): unc-13<P84200> (recessive) PMID:10526334
- stai (stathmin): stai<rdtp> (posterior, third instar larval stage) PMID:23840848; stai<B200> (posterior, recessive, third instar larval stage) PMID:23840848
- kdn (knockdown): Cs1<PC64> PMID:17246073
- GluRIIC (Glutamate receptor IIC): GluRIIC<1> (embryonic stage) PMID:14960613; GluRIIC<2> (embryonic stage) PMID:14960613
- bas (bang-sensitive): bas<1> PMID:17246073; bas<1> PMID:12486202
- axo (axotactin): axo<P12> (recessive, heat sensitive) PMID:10037607
- Csas (CMP-sialic acid synthase): Csas<MB04236> (adult stage) PMID:23884937; Csas<21> (adult stage, recessive) PMID:23884937
- GluRIIE (Glutamate receptor IIE): GluRIIE<E1> PMID:15788778
- Snap25 (Synaptosomal-associated protein 25kDa): Snap25<ts> (heat sensitive); Snap25<ts> (recessive, heat sensitive) PMID:11726512
- mle (maleless): mle<nap-ts1> PMID:8150294; mle<nap-ts1> (temperature conditional) PMID:22513411; mle<nap-ts1> (heat sensitive) PMID:2161909; 7 more
- DCTN1-p150 (Dynactin 1, p150 subunit): DCTN1-p150<t.hs> (larval stage, heat sensitive) PMID:10564267
- pls (palsied): pls<1> (heat sensitive)
- sw (short wing): sw<Dic-2> (larval stage) PMID:12454067
- sls (sallimus): sls<Ket-132> (larval stage, recessive) PMID:10629221
- Ace (Acetylcholine esterase): Ace<j40> (heat sensitive) PMID:6790339
- Spg7 (Paraplegin): Spg7<del> (heat sensitive) PMID:29467464
- Tpi (Triose phosphate isomerase): Tpi<wstd-1> (adult stage, progressive, heat sensitive) PMID:17008404
- loco (locomotion defects): loco<M1> (recessive) PMID:10079238
- tilD (touch insensitive larva D): tilD<2> (somatic clone) PMID:8011334
- pyx (pyrexia): pyx<1> (heat sensitive) PMID:15731759; pyx<2> (heat sensitive) PMID:15731759; pyx<Df9> (heat sensitive) PMID:15731759; 2 more
- ChAT (Choline acetyltransferase): ChAT<ts1> PMID:28305993; ChAT<ts1> (adult stage, heat sensitive) PMID:7751926; ChAT<ts1> (heat sensitive) PMID:1374460
- Shab (Shaker cognate b): Shab<1> (semidominant, heat sensitive) PMID:10992164; Shab<1> (recessive, heat sensitive) PMID:10419540; Shab<2> (recessive, heat sensitive) PMID:10419540; 1 more
- jus (julius seizure): jus<f04904> (dominant, cold sensitive) PMID:29125376; jus<MI11213-GFSTF.1> (recessive, cold sensitive) PMID:29125376; jus<iso7.8> (recessive, cold sensitive) PMID:29125376; 3 more
- tipD (temperature-induced paralytic D): tipD<1> (heat sensitive)
- Neto (Neuropilin and tolloid-like): Neto<36> PMID:24353060
- HisCl1 (Histamine-gated chloride channel subunit 1): HisCl1<134> (recessive, heat sensitive) PMID:16822982
- nori-1: nori-1<1> (heat sensitive)
- Ald1 (Aldolase 1): Aldo<m4> (recessive, heat sensitive) PMID:22882183
- kcc (kazachoc): kcc<DHS1> (recessive) PMID:19884312; kcc<DHS1> PMID:24971529
- Khc (Kinesin heavy chain): Khc<77> (larval stage) PMID:21307100; Khc<23> (larval stage) PMID:21307100; Khc<76> (larval stage) PMID:21307100; 2 more
- TipB (Temperature-induced paralytic B): TipB<1> (heat sensitive)
- vacu (vacuous): vacu<ND12> (heat sensitive) PMID:12136022
- NKAIN (Na,K-ATPase Interacting): NKAIN<EP560> (heat sensitive) PMID:17606467
- P32 (P32): P32<EC1> (recessive, heat sensitive) PMID:22384382
- stnA (stoned A): stnA<15> (recessive) PMID:3104567
- Atpalpha (Na pump alpha subunit): Atpα<DTS1> (heat sensitive) PMID:16272407; Atpα<DTS2R1> PMID:12598616; Atpα<2206> PMID:8770597; 10 more
- Aplip1 (APPL-interacting protein 1): Aplip1<EK4>; Aplip1<EK4> (larval stage, posterior) PMID:16332540
- Hdc (Histidine decarboxylase): Hdc<JK910> (recessive, heat sensitive) PMID:16822982
- Cpes (Ceramide phosphoethanolamine synthase): Cpes<KO> (adult stage, progressive, conditional) PMID:30185559
- sei (seizure): sei<trunc> (adult stage) PMID:38224932; sei<1> (adult stage) PMID:23884937; sei<G64> (heat sensitive) PMID:8994043; 16 more
- Adar (Adenosine deaminase acting on RNA): Adar<1G3> (adult stage, recessive, heat sensitive) PMID:10966106; Adar<5A1> (adult stage, recessive, heat sensitive) PMID:10966106; Adar<6K1> (adult stage, recessive, heat sensitive) PMID:10966106; 12 more
- nori-6 (nori-6): nori-6<1> (heat sensitive)
- eas (easily shocked): eas<1> (chemical conditional) PMID:20034480; eas<2> PMID:19884312; eas<1> PMID:23941042; 2 more
- CG18135 (uncharacterized protein): CG18135<MZ4CM3> PMID:38957808
- Klc (Kinesin light chain): Klc<unspecified> (larval stage, recessive) PMID:10545496
- para (paralytic): para<DCS-zip> (temperature conditional) PMID:23903876; para<Ocd-1> (cold sensitive); para<bss1> (drug conditional) PMID:23941042; 47 more
- EndoA (Endophilin A): EndoA<10> (larval stage, recessive) PMID:11927550; EndoA<26> (larval stage) PMID:11927550; EndoA<10> (germline clone, larval stage, recessive) PMID:11927550
- levy (levy): levy<1> (heat sensitive) PMID:17435251
- stmC (stambha C): stmC<1> (recessive, heat sensitive)
- Ppat-Dpck (Bifunctional Phosphopantetheine adenylyltransferase - Dephospho-CoA kinase): Ppat-Dpck<43> (heat sensitive)
- SiaT (Sialyltransferase): Siat<L22> (adult stage, recessive) PMID:23884937; Siat<S23> (heat sensitive) PMID:20445073; Siat<L22> (adult stage, heat sensitive) PMID:28883096
- ort (ora transientless): ort<1> (recessive, heat sensitive) PMID:16822982
- SERCA (Sarco/endoplasmic reticulum Ca(2+)-ATPase): SERCA<Kum170> (adult stage, dominant, heat sensitive) PMID:15520268; SERCA<Kum295> (adult stage, dominant, heat sensitive) PMID:15520268; SERCA<Kum170> (heat sensitive) PMID:31557446; 3 more
- Unc-76 (Uncoordinated 76): Unc-76<G0158> (second instar larval stage) PMID:12925768; Unc-76<G0310> (second instar larval stage) PMID:12925768; Unc-76<G0360> (second instar larval stage) PMID:12925768
- Nrx-IV (Neurexin IV): Nrx-IV<4025> PMID:8978610; Nrx-IV<4304> PMID:8978610; Nrx-IV<46> PMID:8978610
- Dhc64C (Dynein heavy chain 64C): Dhc64C<6-10> (larval stage, recessive) PMID:10564267; Dhc64C<6-6-16> (larval stage, recessive) PMID:10564267
- tipA (temperature-induced paralytic A): tipA<2> (heat sensitive); tipA<1> (heat sensitive)
- shot (short stop): shot<HG25> (recessive) PMID:9832556; shot<SF20> (recessive) PMID:9832556; shot<91k> (recessive) PMID:9832556; 1 more
- robl (roadblock): robl<Z> (larval stage, posterior, recessive) PMID:10402468
- Pgk (Phosphoglycerate kinase): Pgk<nubian> PMID:15140922
- unc-104 (uncoordinated-104): unc-104<170> (embryonic stage) PMID:17643120; unc-104<102> (embryonic stage) PMID:17643120; unc-104<52> (embryonic stage) PMID:17643120; 2 more
- Taf (Tripped-and-fell): Taf<1> (dominant, heat sensitive) PMID:11895143
- cac (cacophony): cac<TS2> (heat sensitive); cac<TS2> (heat sensitive) PMID:12750329; cac<NT27> (heat sensitive) PMID:15140922; 11 more
- mt:ATPase6 (mitochondrial ATPase subunit 6): mt:ATPase6<1> PMID:16421301
- l(1)adl1 (lethal (1) adl1): l(1)adl1<ts1> (somatic clone); l(1)adl1<ts1> (heat sensitive) PMID:17246331
- PhKgamma (Phosphorylase kinase gamma): PhKγ<e32> PMID:7808409; PhKγ<e57> PMID:7808409; PhKγ<p185> PMID:7808409
- Tusp (tusp): Tusp<G> (adult stage) PMID:27888110
- Csp (Cysteine string protein): Csp<R1> (heat sensitive) PMID:7946336; Csp<R1> (heat sensitive) PMID:8310297; Csp<U1> (heat sensitive) PMID:9547232; 13 more
- torp (torpid): torp<1> (heat sensitive)
- sau (sauron): sau<Z2217> (adult stage, dominant, heat sensitive) PMID:28883096
- stmA (stambha A): stmA<7> (dominant, heat sensitive); stmA<12> (dominant, heat sensitive); stmA<12> (dominant) PMID:8150294; 15 more
- shi (shibire): shi<5> (heat sensitive); shi<2> (adult stage, heat sensitive) PMID:15824135; shi<7> (adult stage, heat sensitive) PMID:402297; 58 more
- GluRIID (Glutamate receptor IID): GluRIID<2> (recessive) PMID:15788777; GluRIID<1> (recessive) PMID:15788777; GluRIID<e01443> PMID:15788778
- mtg (mind the gap): mtg<1> (embryonic stage) PMID:19235718; mtg<1> (embryonic stage) PMID:17901219
- tipC (temperature-induced paralytic C): tipC<1> (heat sensitive)
- Ppcs (Phosphopantothenoylcysteine synthetase): Ppcs<1> (heat sensitive)
- Rbp9 (RNA-binding protein 9): Rbp9<P2690> (adult stage, progressive, heat sensitive) PMID:20069381
- dao (down and out): dao<b4> (recessive, heat sensitive) PMID:20212103; dao<g1> (recessive, heat sensitive) PMID:20212103; dao<C7> (recessive, heat sensitive) PMID:20212103
- stmB (stambha B): stmB<1> (recessive, heat sensitive)
- Syx1A (Syntaxin 1A): Syx1A<3-69> (semidominant, heat sensitive) PMID:9728921; Syx1A<3-69> (heat sensitive) PMID:16510714; Syx1A<3-69> (heat sensitive) PMID:17341138
- sesB (stress-sensitive B): sesB<1> (conditional) PMID:15281071; sesB<org> (recessive, heat sensitive) PMID:14668379; sesB<1>; 1 more
- BaraA2 (Baramicin A2): BaraA2<KO1> (adult stage, chemical conditional) PMID:36917667
- Arl8 (ADP ribosylation factor-like 8): Arl8<e00336> (third instar larval stage) PMID:30115618

Further genes annotated to more specific terms (33):
- tko (technical knockout)
- sesG (stress-sensitive G)
- E(sda)A
- Aprt (Adenine phosphoribosyltransferase)
- jbug (jitterbug)
- E(sda)D
- CG8176 (uncharacterized protein)
- E(sda)O
- Syn (Synapsin)
- sra (sarah)
- E(z) (Enhancer of zeste)
- Ttc19 (Tetratricopeptide repeat domain 19)
- scat (scattered)
- atl (atlastin)
- cpo (couch potato)
- Sod2 (Superoxide dismutase 2 (Mn))
- Tango14 (Transport and Golgi organization 14)
- dila (dilatory)
- mtd (mustard)
- Nup188 (Nucleoporin 188kDa)
- Srrm234 (Serine-arginine repetitive matrix 2/3/4)
- nac (neuronally altered carbohydrate)
- beta4GalNAcTA (beta1,4-N-acetylgalactosaminyltransferase A)
- E(sda)F
- mt:ND2 (mitochondrial NADH-ubiquinone oxidoreductase chain 2)
- zyd (zydeco)
- rapid-exhaustion (rapid exhaustion)
- sesA (stress-sensitive A)
- porin (porin)
- CCDC151 (Coiled-coil domain containing protein 151)
- YME1L (YME1 like ATPase)
- pk (prickle)
- iPLA2-VIA (calcium-independent phospholipase A2 VIA)

Identifier: FBcv:0000389
Parent terms: is a phenotype
Child terms with annotated genes: bang sensitive (50)
